# BIOCARTA_VDR_PATHWAY

Organism: Homo sapiens
Source: MSigDB C2, Enrichment Map gene sets

Genes (22):
KAT2B PRMT1 CARM1 BAZ1B RXRA EP300 MED1 SMARCA4 CHAF1A NCOR1 ARID1A NCOA1 TSC2 HDAC1 VDR SMARCE1 SMARCC2 CREBBP ACTL6A SMARCC1 SUPT16H SMARCD1
